Disease: non-syndromic X-linked intellectual disability
Species: Homo sapiens
Database: GenCC gene-disease validity submissions
Identifier: MONDO:0019181

Genes (33):
- CNKSR2 (connector enhancer of kinase suppressor of Ras 2): supportive (x-linked, Orphanet) PMID:25644381
- HUWE1 (HECT, UBA and WWE domain containing E3 ubiquitin protein ligase 1): definitive (x-linked, ClinGen) PMID:18047645 PMID:18252223
- RLIM (ring finger protein, LIM domain interacting): definitive (x-linked, Illumina) PMID:25735484 PMID:29728705
- CASK (calcium/calmodulin dependent serine protein kinase): supportive (x-linked recessive, Orphanet) PMID:24278995 PMID:25886057
- HCFC1 (host cell factor C1): supportive (x-linked, Orphanet) PMID:23000143
- FRMPD4 (FERM and PDZ domain containing 4): supportive (x-linked, Orphanet) PMID:25644381
- ARHGEF6 (Rac/Cdc42 guanine nucleotide exchange factor 6): limited (x-linked, Illumina) PMID:11017088 PMID:19377476; supportive (x-linked, Orphanet) PMID:11017088
- ACSL4 (acyl-CoA synthetase long chain family member 4): definitive (x-linked, ClinGen) PMID:11889465 PMID:12525535; moderate (x-linked, Illumina) PMID:11889465 PMID:12525535; supportive (x-linked, Orphanet) PMID:11889465
- FTSJ1 (FtsJ RNA 2'-O-methyltransferase 1): supportive (x-linked, Orphanet) PMID:18081026
- DLG3 (discs large MAGUK scaffold protein 3): definitive (x-linked, ClinGen) PMID:15185169 PMID:17344405; supportive (x-linked, Orphanet) PMID:15185169
- CLCN4 (Cl-/H+ antiporter 4): supportive (x-linked, Orphanet) PMID:25644381
- SYP (synaptophysin): moderate (x-linked, ClinGen) PMID:19377476 PMID:19393300; supportive (x-linked, Orphanet) PMID:19377476
- UPF3B (UPF3B regulator of nonsense mediated mRNA decay): supportive (x-linked, Orphanet) PMID:17704778 PMID:19238151
- USP9X (ubiquitin specific peptidase 9 X-linked): supportive (x-linked, Orphanet) PMID:24607389
- SLC9A7 (solute carrier family 9 member A7): supportive (x-linked, Orphanet) PMID:30335141
- RAB39B (RAB39B, member RAS oncogene family): supportive (x-linked, Orphanet) PMID:20159109
- MECP2 (methyl-CpG binding protein 2): supportive (x-linked, Orphanet) PMID:11309367
- GDI1 (GDP dissociation inhibitor 1): moderate (x-linked, ClinGen) PMID:8826463 PMID:9106537; supportive (x-linked, Orphanet) PMID:22002931
- USP27X (ubiquitin specific peptidase 27 X-linked): supportive (x-linked, Orphanet) PMID:25644381
- AFF2 (ALF transcription elongation factor 2): definitive (x-linked, ClinGen) PMID:7783162 PMID:8023854
- ZNF41 (zinc finger protein 41): limited (x-linked, PanelApp Australia) PMID:14628291 PMID:23871722
- ALG13 (ALG13 UDP-N-acetylglucosaminyltransferase subunit): supportive (x-linked, Orphanet) PMID:24501762
- ZNF81 (zinc finger protein 81): supportive (x-linked, Orphanet) PMID:15121780
- STEEP1 (STING1 ER exit protein 1): supportive (x-linked recessive, Orphanet) PMID:29374277
- ZNF711 (ZFX family zinc finger ZNF711): supportive (x-linked, Orphanet) PMID:19377476
- TSPAN7 (tetraspanin 7): moderate (x-linked, ClinGen) PMID:10655063 PMID:12070254; supportive (x-linked, Orphanet) PMID:10655063 PMID:12070254
- MID2 (midline 2): supportive (x-linked, Orphanet) PMID:24115387
- AGTR2 (angiotensin II receptor type 2): supportive (x-linked, Orphanet) PMID:14598163
- PTCHD1 (patched domain containing 1): strong (x-linked, PanelApp Australia) PMID:25131214 PMID:33856728
- DMD (dystrophin): supportive (x-linked, Orphanet) PMID:23900271
- IL1RAPL1 (interleukin 1 receptor accessory protein like 1): supportive (x-linked, Orphanet) PMID:16470793 PMID:19012350
- RPS6KA3 (ribosomal protein S6 kinase A3): supportive (x-linked, Orphanet) PMID:17100996
- ARX (aristaless related homeobox): supportive (x-linked, Orphanet) PMID:15850492

Shown not to apply (2):
- ARHGEF6 : disputed evidence (x-linked, ClinGen) PMID:11017088 PMID:19377476
- ZNF41 : disputed evidence (x-linked, ClinGen) PMID:14628291
